PMC6097681 F4
Homo sapiens, Enrichr library PFOCR Pathways 2023

Study: PMC6097681
Set type: genes read from a pathway figure of a published paper
Resource: https://pfocr.wikipathways.org/

Genes (18):
- FRK (fyn related Src family tyrosine kinase)
- NPB (neuropeptide B)
- TLR9 (toll like receptor 9)
- TLR2 (toll like receptor 2)
- TLR4 (toll like receptor 4)
- IL18 (interleukin 18)
- FADD (Fas associated via death domain)
- TLR7 (toll like receptor 7)
- IRAK4 (interleukin 1 receptor associated kinase 4)
- LBP (lipopolysaccharide binding protein)
- TAB2 (TGF-beta activated kinase 1 (MAP3K7) binding protein 2)
- CD40 (CD40 molecule)
- TRAF6 (TNF receptor associated factor 6)
- TOLLIP (toll interacting protein)
- TIRAP (TIR domain containing adaptor protein)
- CD14 (CD14 molecule)
- CPO (carboxypeptidase O)
- IFNE (interferon epsilon)
